ZBTB24 (zinc finger and BTB domain containing 24)
Homo sapiens, ChEA3 tissue library, circulatory

Content: genes co-expressed with the factor in samples of this tissue

Co-expressed genes (300):
VTI1A, ZNF639, GCFC2, DNAH14, PEX13, SIAH1, KRR1, ZNF525, EEF1AKMT2, MAPKAPK5, MIER3, PALS2, SLC25A32, GTPBP10, FNIP1, TLK2, SRFBP1, ZNF134, ZSCAN29, ZC3H12C, SELENOI, CSNK1G3, UBR1, STXBP4, PGGT1B,
GTF2H2, PHLPP2, RBM27, ZNF320, LARP1B, MRPS30, ZNF28, ZBTB35, PPP4R2, ZNF614, ZNF829, CRNKL1, ERBIN, SOCS6, RPGRIP1L, MGA, ZNF252P, ZNF778, TEX10, U2SURP, ANKRD13C, IFT56, METTL6, ZNF850, ACAP2,
RLIM, ARHGAP12, DCAF17, TYW5, ZNF200, ZNF451, SLC4A7, MIOS, EPC2, ATP6V0A2, CASP8, TASOR2, MORC3, ZNF773, OGFRL1, RELCH, ZNF225, RAB11FIP2, LIN54, WDR12, GDAP2, PYGO1, CNOT2, STAM2, FOXN2,
FAM76B, TMF1, ZNF197, ANKLE2, ZNF813, MALT1, YOD1, ZFX, BLTP3B, C21orf91, ZNF234, ZNF674, ZNF568, LPGAT1, ATL2, REST, AFG2A, MED17, NCOA3, OTUD7B, FERRY3, DZIP3, ZZZ3, OSBPL8, RIF1,
ERCC6L2, WDR43, ZNF605, ZNF654, TMEM161B, ZNF570, KICS2, DNAL1, CEP350, SLC38A9, RUFY2, ZNF611, ZCCHC8, SCO1, CEP76, TYW3, BRAF, PIK3C3, STXBP3, PTGR3, ZFP30, STRN3, ANGEL2, CEP295, MCTP2,
TOPORS, CEP152, NAPG, LNPK, WAPL, BMS1P4, LIN7C, AVL9, USP45, MED13, METTL15, CCNT1, TMEM67, CHUK, SOAT1, AHCTF1, ZNF736, TTC39B, DNAJC24, ZBTB11, POLK, ZNF790, ATR, CHIC1, ZNF761,
CEP97, SUDS3, RYR3, TUBGCP5, KMT5B, DYNC2H1, TRAPPC6B, AFTPH, RBAK, ZNF765, SP3, COG3, CDK8, NRIP1, WDR35, PIAS2, SS18, CYLD, WHAMMP3, ZNF557, SMC5, NSUN3, MTMR9, PTCD2, PPP1R2,
PTPDC1, CEP120, INPP5B, KIF3A, SEPSECS, RNASEH2B, SHLD2, SEH1L, GK5, THAP5, RP11-113D6.10, AP4E1, FAM199X, THOC2, ZNF426, CUL5, ZNF148, FBXW7, CDC40, SCAF8, DIS3, SMIM18, ARMC8, DDX18, NEK4,
SHOC2, PRELID3B, EXOSC6, ZNF490, BCLAF3, EDRF1, MLH3, MOSMO, KRIT1, PPHLN1, ZNF407, PPP1R12A, ZNF788P, FAM120C, MAP3K13, HACE1, DRC9, DNAJB14, PTCD3, MTHFD2L, ZBTB6, CFAP263, MEIS1, NAPEPLD, ACBD3,
MTX3, PPFIA1, SDCCAG8, LMBRD2, ZNF549, QPRT, ST7L, AKAP10, ZNF621, ITCH, SLC25A16, TBC1D31, ALG11, ZNF566, OPA1, XRN1, KCTD18, ZFP82, RASSF8, UTP15, FIP1L1, CTD-2245F17.3, ARL13B, STAG1, THUMPD2,
UFM1, UTP20, ELMOD2, DENND1B, ZNF644, UBE3A, MPHOSPH9, ZNF558, UFL1, EAF1, SYAP1, ZDHHC17, TAF4B, CAB39, NAB1, ZNF419, SBNO1, CCDC91, ANKRD36, DNAH7, RGS17, ZNF626, PCBD2, RAPGEF6, AASDHPPT,
KLHL42, ZNF81, TXLNG, SMAD4, FBXO33, ZNF717, ZNF555, PTBP2, NAA15, RASA2, MIA3, OTULIN, CEP44, TRIM4, ATL3, CDC42SE2, SNIP1, NBN, SIKE1, PPP6R3, RGPD8, RAB22A, SLFN5, PWWP2A, SLC35A3
